Gene list: POLL
Species: Homo sapiens
Database: Harmonizome dataset NURSA Protein-Protein Interactions
Description: polymerase (DNA directed), lambda. This gene encodes a DNA polymerase. DNA polymerases catalyze DNA-template-directed extension of the 3'-end of a DNA strand. This particular polymerase, which is a member of the X family of DNA polymerases, likely plays a role in non-homologous end joining and other DNA repair processes. Alternatively spliced transcript variants have been described. [provided by RefSeq, Mar 2010] (NCBI Entrez Gene Database, 27343)
Link: http://www.ncbi.nlm.nih.gov/gene/27343
Set type: interacting protein
Association: protein-protein associations by co-occurrence of proteins in complexes recovered using IP-MS
Measurement: protein complex by immuno-precipitation followed by mass spectrometry

Genes (4):
CUTA, TYW3, ARCN1, MOCOS
